# MG(22:4(7Z,10Z,13Z,16Z)/0:0/0:0)

Organism: Homo sapiens
Source: Harmonizome dataset HMDB Metabolites of Enzymes
Set type: metabolite
Association: protein-metabolite associations by manual literature curation
Measurement: association by literature curation

Genes (8):
ACP6, ENPP6, MOGAT1, LIPE, MOGAT2, MGLL, AGK, MOGAT3

Link: http://www.hmdb.ca/metabolites/HMDB11584
